# ATP7A

Organism: Homo sapiens
Source: miEAA, NPInter mature

microRNAs (22):
hsa-miR-1-3p, hsa-miR-1912-3p, hsa-miR-206, hsa-miR-2114-3p, hsa-miR-2355-5p, hsa-miR-3065-3p, hsa-miR-32-3p, hsa-miR-374a-3p, hsa-miR-374b-3p, hsa-miR-495-3p, hsa-miR-511-5p, hsa-miR-548c-3p, hsa-miR-568, hsa-miR-590-3p, hsa-miR-613, hsa-miR-624-3p, hsa-miR-631, hsa-miR-640, hsa-miR-7-1-3p, hsa-miR-7-2-3p, hsa-miR-770-5p, hsa-miR-92a-1-5p
